central nervous system neuron axonogenesis
Danio rerio, Gene Ontology annotations

Generation of a long process from a neuron whose cell body resides in the central nervous system. The process carries efferent (outgoing) action potentials from the cell body towards target cells.

Identifier: GO:0021955
Parent terms: is a axonogenesis; part of central nervous system neuron development
Child terms with annotated genes: central nervous system projection neuron axonogenesis (12); efferent axon development in a lateral line nerve (2)
Aspect: biological process
Evidence codes: IBA biological aspect of ancestor; IMP mutant phenotype

Genes annotated directly (2):
- sfpq (splicing factor proline/glutamine-rich): acts upstream of or within, IMP PMID:28392072
- spast (spastin): acts upstream of or within, IMP PMID:16893913 | involved in, IBA

Further genes annotated to more specific terms (13):
- slit3 (slit homolog 3 (Drosophila))
- nsfa (N-ethylmaleimide-sensitive factor a)
- dpysl2b (dihydropyrimidinase like 2b)
- mycbp2 (MYC binding protein 2)
- tlcd3ba (TLC domain containing 3Ba)
- ppp4ca (protein phosphatase 4, catalytic subunit a)
- kif22 (kinesin family member 22)
- kctd13 (potassium channel tetramerization domain containing 13)
- mapk3 (mitogen-activated protein kinase 3)
- kifbp (kinesin family binding protein)
- coro1a (coronin 1A)
- klc1a (kinesin light chain 1a)
- dcc (DCC netrin 1 receptor)
